Organism: Caenorhabditis elegans
Source: Alliance of Genome Resources disease annotations
Evidence codes: IEA electronic annotation; ISA sequence alignment

Associated genes (3):
- folt-1 (Folate transporter 1): implicated via orthology, IEA based on SLC19A3 (Hsa), Slc19a3 (Mmu)
- folt-2 (Folate-like transporter 2): implicated via orthology, IEA based on SLC19A3 (Hsa), Slc19a3 (Mmu)
- folt-3 (Folate-like transporter 3): implicated, ISA PMID:17475669 | implicated via orthology, IEA based on SLC19A3 (Hsa), Slc19a3 (Mmu)

Disease: biotin-responsive basal ganglia disease
A basal ganglia disease that is characterized by recurrent subacute encephalopathy, has symptom confusion, has symptom seizure, has symptom ataxia, has symptom dystonia, has symptom supranuclear facial palsy, has symptom external ophthalmoplegia, and has symptom dysphagia.
Identifier: DOID:0050659
Synonyms: BBGD; BBTGD; biotin ganglia disease, biotin-thiamine responsive; biotin-thiamine-responsive basal ganglia disease; BTBGD; encephalopathy, thiamine-responsive
Parent terms: is a basal ganglia disease
